spermatogenic failure 40
Xenopus tropicalis, Alliance of Genome Resources disease annotations

A spermatogenic failure characterized by multiple morphologic abnormalities of the flagella resulting in severely reduced to absent sperm motility and abnormalities of the sperm head that has material basis in homozygous or compound heterozygous mutation in the CFAP65 gene on chromosome 2q35.

Identifier: DOID:0111918
Synonyms: CFAP65-RELATED CONDITION; SPGF40
Parent terms: is a autosomal recessive disease; is a spermatogenic failure
Evidence codes: IEA electronic annotation

Associated genes (1):
- cfap65 (cilia and flagella associated protein 65): implicated via orthology, IEA based on CFAP65 (Hsa), Cfap65 (Mmu)
